Sphenoid Wing Meningioma
Homo sapiens, DisGeNET, curated associations

UMLS: C1565951
Class: Neoplastic Process

Associated genes (12):
- PGR (progesterone receptor): score 0.31; CTD; 3 papers
- AKT1 (AKT serine/threonine kinase 1): score 0.30; CTD; 1 papers
- ALAD (aminolevulinate dehydratase): score 0.30; CTD; 1 papers
- CST3 (cystatin C): score 0.30; CTD; 1 papers
- CSTB (cystatin B): score 0.30; CTD; 1 papers
- CTSL (cathepsin L): score 0.30; CTD; 1 papers
- HES1 (hes family bHLH transcription factor 1): score 0.30; CTD; 1 papers
- NF2 (NF2, moesin-ezrin-radixin like (MERLIN) tumor suppressor): score 0.30; CTD; 1 papers
- PTEN (phosphatase and tensin homolog): score 0.30; CTD; 1 papers
- SMO (smoothened, frizzled class receptor): score 0.30; CTD; 1 papers
- MLLT10 (MLLT10 histone lysine methyltransferase DOT1L cofactor): score 0.30; CTD; 1 papers
- BAP1 (BRCA1 associated deubiquitinase 1): score 0.30; CTD; 1 papers
